Organism: Mus musculus
Source: Gene Ontology annotations
Aspect: biological process
Evidence codes: IDA direct assay; IEA electronic annotation; IGI genetic interaction; IMP mutant phenotype; ISO sequence orthology; ISS sequence or structural similarity

Genes annotated directly (6):
- Luzp1 (leucine zipper protein 1): involved in, IMP PMID:33346378
- Epb41l5 (erythrocyte membrane protein band 4.1 like 5): acts upstream of or within, IDA PMID:20103536
- Frmd6 (FERM domain containing 6): acts upstream of or within, IGI with Rock1 PMID:21685893; IGI with Pard3 PMID:21685893
- Pard3 (par-3 family cell polarity regulator): acts upstream of or within, IGI with Rock1 PMID:21685893; IGI with Frmd6 PMID:21685893
- Rock1 (Rho-associated coiled-coil containing protein kinase 1): acts upstream of or within, IGI with Pard3 PMID:21685893; IGI with Frmd6 PMID:21685893
- Ccdc88c (coiled-coil domain containing 88C): involved in, ISS; IEA; ISO

GO term: apical constriction
The actin-mediated process that results in the contraction of the apical end of a polarized columnar epithelial cell.
Identifier: GO:0003383
Parent terms: is a actin-mediated cell contraction; part of epithelial cell morphogenesis
